Organism: Rattus norvegicus
Source: Gene Ontology annotations
Aspect: biological process
Evidence codes: IEA electronic annotation; ISO sequence orthology; ISS sequence or structural similarity

Genes annotated directly (4):
- Endod1 (endonuclease domain containing 1): acts upstream of or within, ISO
- Hdac10 (histone deacetylase 10): involved in, ISS; ISO
- Prdm9 (PR/SET domain 9): involved in, IEA
- Rad54b (RAD54 homolog B): involved in, IEA; ISO

Further genes annotated to more specific terms (59):
- Ankle1 (ankyrin repeat and LEM domain containing 1)
- Spo11 (SPO11 initiator of meiotic double strand breaks)
- Ankrd31 (ankyrin repeat domain 31)
- Dmc1 (DNA meiotic recombinase 1)
- Six6os1 (Six6 opposite strand transcript 1)
- Sycp3 (synaptonemal complex protein 3)
- C14h1orf146 (similar to human chromosome 1 open reading frame 146)
- Ube2b (ubiquitin-conjugating enzyme E2B)
- Spidr (scaffold protein involved in DNA repair)
- Terb2 (telomere repeat binding bouquet formation protein 2)
- Cenpx (centromere protein X)
- Slx4 (SLX4 structure-specific endonuclease subunit)
- Zcwpw1 (zinc finger CW-type and PWWP domain containing 1)
- Brip1 (BRCA1 interacting DNA helicase 1)
- Rnf212b (ring finger protein 212B)
- Hsf2bp (heat shock transcription factor 2 binding protein)
- Ccnb1ip1 (cyclin B1 interacting protein 1)
- Ubr2 (ubiquitin protein ligase E3 component n-recognin 2)
- Rad50 (RAD50 double strand break repair protein)
- Chtf18 (chromosome transmission fidelity factor 18)
- Brme1 (break repair meiotic recombinase recruitment factor 1)
- Majin (membrane anchored junction protein)
- Tex19.1 (testis expressed 19.1)
- Trip13 (thyroid hormone receptor interactor 13)
- Zswim7 (zinc finger, SWIM-type containing 7)
- Shoc1 (shortage in chiasmata 1)
- Rad51c (RAD51 paralog C)
- Msh5 (mutS homolog 5)
- Top6bl (TOP6B like initiator of meiotic double strand breaks)
- Psmc3ip (PSMC3 interacting protein)
- Syce3 (synaptonemal complex central element protein 3)
- Rad51 (RAD51 recombinase)
- Meiob (meiosis specific with OB-fold)
- Rnf212 (ring finger protein 212)
- Mcmdc2 (minichromosome maintenance domain containing 2)
- Msh4 (mutS homolog 4)
- Ercc4 (ERCC excision repair 4, endonuclease catalytic subunit)
- Uchl3 (ubiquitin C-terminal hydrolase L3)
- Mus81 (MUS81 structure-specific endonuclease subunit)
- Eme1 (essential meiotic structure-specific endonuclease 1)
- Mlh1 (mutL homolog 1)
- Morc2b (microrchidia 2B)
- Hfm1 (helicase for meiosis 1)
- Eme2 (essential meiotic structure-specific endonuclease subunit 2)
- Cep63 (centrosomal protein 63)
- Brca2 (BRCA2, DNA repair associated)
- Top2a (DNA topoisomerase II alpha)
- Top2b (DNA topoisomerase II beta)
- Ercc4l1 (excision repair cross-complementing rodent repair deficiency, complementation group 4-like 1)
- Swsap1 (SWIM-type zinc finger 7 associated protein 1)
- Sycp1 (synaptonemal complex protein 1)
- Fignl1 (fidgetin-like 1)
- Tex11 (testis expressed 11)
- Fancd2 (FA complementation group D2)
- Mnd1 (meiotic nuclear divisions 1)
- Firrm
- Rmi1 (RecQ mediated genome instability 1)
- Terb1 (telomere repeat binding bouquet formation protein 1)
- Fancm (FA complementation group M)

GO term: homologous recombination
A DNA recombination process that results in the exchange of an equal amount of genetic material between highly homologous DNA molecules.
Identifier: GO:0035825
Synonyms: interchromosomal DNA recombination; interstrand DNA recombination
Parent terms: is a DNA recombination
Child terms with annotated genes: gene conversion (3); reciprocal homologous recombination (60)
